Gene list: PMC8511044-41467 2021 25860 MOESM11 ESM.xlsx-cDC UP-Unnamed 1
Species: Homo sapiens
Database: Enrichr library Rummagene signatures
Study: PMC8511044
Set type: gene sets mined from supplementary tables of open-access papers
Resource: https://rummagene.com/

Labelled up (96):
- ARF6 (ARF GTPase 6)
- ARHGAP5 (Rho GTPase activating protein 5)
- ARL4C (ARF like GTPase 4C)
- ATP1B1 (ATPase Na+/K+ transporting subunit beta 1)
- ATP2B1 (ATPase plasma membrane Ca2+ transporting 1)
- BASP1 (brain abundant membrane attached signal protein 1)
- BIRC3 (baculoviral IAP repeat containing 3)
- BLOC1S6 (biogenesis of lysosomal organelles complex 1 subunit 6)
- BTF3 (basic transcription factor 3)
- CCND2 (cyclin D2)
- CD2 (CD2 molecule)
- CD226 (CD226 molecule)
- CD3D (CD3 delta subunit of T-cell receptor complex)
- CD52 (CD52 molecule)
- CD74 (CD74 molecule)
- CDC42SE2 (CDC42 small effector 2)
- CKLF (chemokine like factor)
- CNN2 (calponin 2)
- COTL1 (coactosin like F-actin binding protein 1)
- CPNE3 (copine 3)
- CPVL (carboxypeptidase vitellogenic like)
- CRYBG1 (crystallin beta-gamma domain containing 1)
- CST3 (cystatin C)
- CST7 (cystatin F)
- CXCR4 (C-X-C motif chemokine receptor 4)
- CYTIP (cytohesin 1 interacting protein)
- DAPP1 (dual adaptor of phosphotyrosine and 3-phosphoinositides 1)
- DENND1B (DENN domain containing 1B)
- DUSP4 (dual specificity phosphatase 4)
- DUSP5 (dual specificity phosphatase 5)
- EEF1A1 (eukaryotic translation elongation factor 1 alpha 1)
- EEF1A1P5 (eukaryotic translation elongation factor 1 alpha 1 pseudogene 5)
- EEF1B2 (eukaryotic translation elongation factor 1 beta 2)
- ELOVL5 (ELOVL fatty acid elongase 5)
- EPB41 (erythrocyte membrane protein band 4.1)
- FAU (FAU ubiquitin like and ribosomal protein S30 fusion)
- GABARAPL2 (GABA type A receptor associated protein like 2)
- GDI2 (GDP dissociation inhibitor 2)
- GPAT3 (glycerol-3-phosphate acyltransferase 3)
- GSTP1 (glutathione S-transferase pi 1)
- HINT1 (histidine triad nucleotide binding protein 1)
- HLA-DOA (major histocompatibility complex, class II, DO alpha)
- HLA-DQA1 (major histocompatibility complex, class II, DQ alpha 1)
- HLA-DQA2 (major histocompatibility complex, class II, DQ alpha 2)
- HLA-DQB1 (major histocompatibility complex, class II, DQ beta 1)
- HLA-DQB2 (major histocompatibility complex, class II, DQ beta 2)
- HLA-DRA (major histocompatibility complex, class II, DR alpha)
- HLA-DRB1 (major histocompatibility complex, class II, DR beta 1)
- HLA-DRB3 (major histocompatibility complex, class II, DR beta 3)
- HLA-DRB4 (major histocompatibility complex, class II, DR beta 4)
- HLA-DRB5 (major histocompatibility complex, class II, DR beta 5)
- IL16 (interleukin 16)
- IL18R1 (interleukin 18 receptor 1)
- IL2RG (interleukin 2 receptor subunit gamma)
- IL7R (interleukin 7 receptor)
- ITGB7 (integrin subunit beta 7)
- KIF2A (kinesin family member 2A)
- LIMD2 (LIM domain containing 2)
- MAP3K8 (mitogen-activated protein kinase kinase kinase 8)
- NAP1L1 (nucleosome assembly protein 1 like 1)
- NDRG2 (NDRG family member 2)
- NET1 (neuroepithelial cell transforming 1)
- NIBAN1 (niban apoptosis regulator 1)
- NPM1 (nucleophosmin 1)
- P2RY10 (P2Y receptor family member 10)
- PABPC1 (poly(A) binding protein cytoplasmic 1)
- PABPC3 (poly(A) binding protein cytoplasmic 3)
- PAK1 (p21 (RAC1) activated kinase 1)
- PKIB (cAMP-dependent protein kinase inhibitor beta)
- PMAIP1 (phorbol-12-myristate-13-acetate-induced protein 1)
- PPA1 (inorganic pyrophosphatase 1)
- PTMA (prothymosin alpha)
- PTPN1 (protein tyrosine phosphatase non-receptor type 1)
- PTPRCAP (protein tyrosine phosphatase receptor type C associated protein)
- RAB29 (RAB29, member RAS oncogene family)
- RACK1 (receptor for activated C kinase 1)
- RGS10 (regulator of G protein signaling 10)
- RHOF (ras homolog family member F, filopodia associated)
- S100B (S100 calcium binding protein B)
- SAMHD1 (SAM and HD domain containing deoxynucleoside triphosphate triphosphohydrolase 1)
- SLC38A1 (solute carrier family 38 member 1)
- SNRPD2 (small nuclear ribonucleoprotein D2 polypeptide)
- SNX3 (sorting nexin 3)
- SPINT2 (serine peptidase inhibitor, Kunitz type 2)
- SRSF5 (serine and arginine rich splicing factor 5)
- STK17B (serine/threonine kinase 17b)
- SUB1 (SUB1 regulator of transcription)
- SYNGR2 (synaptogyrin 2)
- TMEM154 (transmembrane protein 154)
- TMSB10 (thymosin beta 10)
- TMSB4X (thymosin beta 4 X-linked)
- TPT1 (tumor protein, translationally-controlled 1)
- TPT1P8 (TPT1 pseudogene 8)
- TUBA1A (tubulin alpha 1a)
- TUBA1B (tubulin alpha 1b)
- UBA52 (ubiquitin A-52 residue ribosomal protein fusion product 1)
